Pax5 (paired box 5)
Mus musculus, DoRothEA

Confidence scale: A (highest, curated) to E (lowest, predicted from motifs or co-expression)

Confidence C, negative mode of regulation (4):
Bcl2, Blk, Prdm1, Xbp1

Confidence C, positive mode of regulation (50):
Abr, Akna, Apbb2, Arhgap45, Bcl11a, Cd19, Cd22, Cd70, Cd79a, Cirbp, Coro1a, Dusp10, Fcer2a, Fcho1, Gper1, Gramd4, Irf4, Irf8, Klf13, Klhdc4, Lonp1, Macf1, Mad1l1, Med15, Mgat1,
Mical3, Ncor2, Nr4a1, Per1, Pik3r5, Pou2af1, Prkce, Rac2, Rad51b, Rgs12, Rhoh, Ripor1, Runx3, Ryr1, Smad3, Smad7, Smarca4, Snx8, Sp100, Tbc1d14, Tcf7, Trp53, Wnt10a, Zc3h12d, Zmiz1
